resistance to chemicals: increased (spermidine)
Saccharomyces cerevisiae S288C, Saccharomyces Genome Database phenotype annotations

Parent terms: is a resistance to chemicals: increased

Genes whose perturbation gives this phenotype (7):
- AGP2 (Agp2p): null, classical genetics, resistant to toxic levels of spermidine PMID:15855155; null, classical genetics PMID:19767828
- TPO1 (polyamine transporter TPO1): overexpression, classical genetics, magnesium-limited synthetic medium PMID:9920864
- YAP1 (DNA-binding transcription factor YAP1): overexpression, classical genetics PMID:21148207
- SKY1 (serine/threonine protein kinase SKY1): null, classical genetics, resistant to toxic levels of spermidine PMID:15855155
- FES1 (Hsp70 nucleotide exchange factor FES1): null, classical genetics, resistant to toxic levels of spermidine PMID:15855155
- PTK2 (protein kinase PTK2): unspecified, classical genetics, magnesium-limited synthetic medium PMID:9920864; null, classical genetics, resistant to toxic levels of spermidine PMID:15855155
- BRP1 (Brp1p): null, classical genetics, intermediate level of resistance to toxic levels of spermidine PMID:15855155
